# nuclear body

Organism: Mus musculus
Source: miEAA, miRPathDB GO Cellular component mature

microRNAs (4):
mmu-miR-100-3p, mmu-miR-1932, mmu-miR-450a-5p, mmu-miR-7085-3p
